ACOXL (Homo sapiens): relations recorded in curated interaction databases

ACOXL interacts with CUL1 (IntAct/BioGRID) [PMID 21145461].